Set: Gut granule
Species: Homo sapiens
Database: Enrichr library Jensen COMPARTMENTS
Set type: proteins located in a subcellular compartment
Resource: http://compartments.jensenlab.org/

Genes (21):
MON1A, GLO1, RAB32, RAB38, F12, UMPS, ATP7A, SPARC, NBEAL2, ABCB9, VPS18, MED29, RAB7A, EDN1, SNAPIN, MLLT3, LYST, CCZ1, AFF1, CCZ1B, MCOLN1
